Influenza A virus (A/pintail/Alberta/119/1979(H4N6)): curated Gene Ontology annotations
Source: UniProt-GOA
Evidence codes: ISS sequence or structural similarity

host cell cytoplasm (cellular component, GO:0030430)
- PA (Protein PA-X): located in, ISS

host cell nucleus (cellular component, GO:0042025)
- PA: located in, ISS
